Organism: Saccharomyces cerevisiae S288C
Source: Gene Ontology annotations
Aspect: biological process
Evidence codes: IEA electronic annotation; IGI genetic interaction; IMP mutant phenotype

Genes annotated directly (5):
- CSM4 (Csm4p): involved in, IMP PMID:18818741; IMP PMID:18818742
- MMS4 (Mms4p): involved in, IGI with SGS1 PMID:18691965
- NDJ1 (Ndj1p): involved in, IMP PMID:18818741; IMP PMID:18818742
- SGS1 (ATP-dependent DNA helicase SGS1): involved in, IGI with MMS4 PMID:18691965
- SPO16 (Spo16p): involved in, IMP PMID:18297071; IEA

Further genes annotated to more specific terms (6):
HOP1, RPD3, SET2, SWI6, UFD2, ZIP1

GO term: regulation of reciprocal meiotic recombination
Any process that modulates the frequency, rate or extent of recombination during meiosis. Reciprocal meiotic recombination is the cell cycle process in which double strand breaks are formed and repaired through a double Holliday junction intermediate.
Identifier: GO:0010520
Parent terms: is a regulation of DNA recombination; is a regulation of cell cycle process; is a regulation of reproductive process
Regulates: regulates reciprocal meiotic recombination
Child terms with annotated genes: positive regulation of reciprocal meiotic recombination (3); negative regulation of reciprocal meiotic recombination (3)
